Organism: Gallus gallus
Source: Gene Ontology annotations
Aspect: biological process
Evidence codes: IBA biological aspect of ancestor; IEA electronic annotation

Genes annotated directly (4):
- ADAM8 (ADAM metallopeptidase domain 8): involved in, IBA
- LYVE1 (lymphatic vessel endothelial hyaluronan receptor 1): involved in, IEA
- PLVAP (plasmalemma vesicle associated protein): involved in, IBA
- THY1 (Thy-1 cell surface antigen): involved in, IEA

Further genes annotated to more specific terms (4):
CD99, FADD, RIPOR2, XG

GO term: positive regulation of cellular extravasation
Any process that activates or increases the frequency, rate, or extent of cellular extravasation.
Identifier: GO:0002693
Synonyms: up regulation of cellular extravasation; up-regulation of cellular extravasation; upregulation of cellular extravasation
Parent terms: is a positive regulation of leukocyte migration; is a regulation of cellular extravasation
Regulates: positively regulates cellular extravasation
Child terms with annotated genes: positive regulation of neutrophil extravasation (4); positive regulation of T cell extravasation (1)
